# Wiedemann-Rautenstrauch syndrome

Organism: Rattus norvegicus
Source: Alliance of Genome Resources disease annotations
Evidence codes: IEA electronic annotation

A progeroid syndrome that is characterized by intrauterine growth retardation, failure to thrive, short stature, a progeroid appearance, hypotonia, and variable mental impairment and that has material basis in compound heterozygous mutation in the POLR3A gene on chromosome 10q22.

Associated genes (1):
- Polr3a (RNA polymerase III subunit A): implicated via orthology, IEA based on POLR3A (Hsa)

Identifier: DOID:0081333
Synonyms: neonatal progeroid syndrome; neonatal pseudo-hydrocephalic progeroid syndrome; WDRTS; WIEDEMANN-RAUTENSTRAUCH-LIKE PROGEROID SYNDROME
Parent terms: is a autosomal recessive disease; is a progeroid syndrome; is a progeria; is a Fetal Growth Retardation
